Astronotus ocellatus: curated Gene Ontology annotations
Source: UniProt-GOA
Evidence codes: ISS sequence or structural similarity

mitochondrial inner membrane (cellular component, GO:0005743)
- mt-cyb (Cytochrome b): located in, ISS
